# 6-O-angeloylenolin

Organism: Homo sapiens
Source: Harmonizome dataset CTD Gene-Chemical Interactions
Set type: chemical
Association: gene-chemical associations by manual literature curation
Measurement: association by literature curation

Genes (17):
CASP9, CDKN1B, CCND3, BID, CASP8, CDC25C, CASP7, BCL2, BAD, CDK1, CCNA2, CDKN1A, RB1, CDK4, CASP3, CCND1, AIFM1

Link: http://ctdbase.org/detail.go?type=chem&acc=C531937
